Organism: Homo sapiens
Source: Enrichr library Azimuth 2023
Set type: marker genes of a cell type
Resource: https://azimuth.hubmapconsortium.org/

Genes (9):
ATP1B1, KITLG, LINC01762, NFE2L2, SCN2A, SLC12A3, TOX3, TRPM6, WNK1

Set: Kidney-L3-Distal Convoluted Tubule Type 2
